Organism: Homo sapiens
Source: Harmonizome dataset TargetScan Predicted Nonconserved microRNA Targets
Set type: microRNA
Association: target gene-microRNA associations predicted using nonconserved miRNA seed sequences
Measurement: association by computational motif search

Genes (743):
RAB3IP, DSC1, COQ5, SEC24B, UTP25, DCD, SLC39A8, XPO1, CEP83, HMCN1, KRTAP24-1, ZNF799, B3GALT6, ARLN, ZDHHC11, YOD1, WDR20, RPN1, CFTR, PMAIP1, LHCGR, LPIN2, GSTM3, KRT75, PRXL2B,
PMP2, DSCAM, TSPYL4, SLC22A13, LAMP3, STAG3, NBPF3, KCNRG, DDX31, PRKAG1, GNRHR, NCOR1, H2AC4, TPH1, RFTN2, BEX4, ETS2, EGFR, CHMP5, NMUR1, CCDC174, SUCLG1, SGO1, G2E3, VPS50,
ZBTB8A, TOMM22, PARK7, TBC1D30, SPMIP8, EIF4E3, PLAC4, CAPN13, TYRP1, C20orf173, TRIM32, LXN, HOGA1, FAHD2B, TMED9, FAHD2A, NBPF11, NBPF15, TAF13, KCNJ10, MYT1, MACIR, PTER, FPR3, GRB10,
PAQR3, KCNMA1, ZNF530, NRIP1, RHOT1, TNFSF10, SLC11A2, MRPL16, NDUFV3, TBC1D20, ATM, MTHFD1, MED22, PRCD, PIP4K2B, ADGRG5, CYP11B1, GFRA1, COL11A2, BNIP5, AUNIP, GORASP2, GPR156, DPH6, PDK3,
TRH, USP8, PRUNE1, SAPCD1, TAF9, PRR27, LEPR, ABCC1, FMNL2, UCP3, CCDC140, YWHAB, SLC8A2, PHF23, CNIH4, ZNF782, WDR35, SLC36A3, FADS1, DUS2, RNF114, CHAC2, GAPVD1, AAR2, GLOD4,
CDADC1, POLE3, IL13, ZCCHC3, EIF2B3, DCAF13, EPB41, SPOPL, ACTR1A, FNIP2, NLRC5, KALRN, TMX1, BEST1, DVL2, DDX54, CCDC112, TMEM132D, ELF1, HGS, KIR2DL4, BAG5, ABCD3, CARHSP1, ZNF287,
ACTR3, GPN3, TMPO, RNF6, PAK6, LYPD5, TMEM81, GUCY1A1, CXCL9, AMIGO3, RIBC1, ALDH8A1, DPH7, SDAD1, PPP6C, SLC25A31, PTPRQ, VAPB, SYNDIG1, EFS, GINS1, THUMPD1, ZNF474, CCDC3, PDE4DIP,
KIR3DL2, ACP3, PLIN3, TSPYL6, PTBP3, SLC25A43, SYNPO2, ROCK2, SNCA, ITGB3, PGC, RPRD1B, LYPD1, HECA, IL10RB, CKS1B, EFNA5, RCL1, DPY19L2, MLXIP, CD200, PRMT5, TBC1D24, SLC25A38, PCID2,
SF3B3, GRIA1, NRM, ARRDC2, KNL1, BEND2, PTPRCAP, ADNP2, THBS1, ZNF182, PELI2, ARHGAP31, DST, UQCR11, MRE11, SNAPC3, CNTD1, CDCA7, MBD4, SLC12A7, CLHC1, WRN, RGN, ZNF566, DAND5,
POLI, ZNF641, FAM162A, DDX5, KIR2DS4, FAM124B, PRKCH, RUFY3, TOGARAM1, LVRN, ST8SIA2, ZBTB6, DROSHA, ZEB1, FAM86B1, ZNF235, ZNF267, PCDH7, ZNF540, C1orf141, C4orf46, PGS1, CNKSR3, CLSTN2, SCUBE2,
NRP2, KRTAP2-4, SKA2, SAMD4B, RBM14, TMEM252, LRTOMT, MRPS6, QKI, ZZEF1, KIR2DL3, CPXM2, CA10, PYCR3, KIR2DS5, KIR2DS2, MINDY2, PCDH10, MIA3, OGA, RNF8, ABCB10, RFX1, HEPHL1, PARP11,
FAM86C1P, ARL5A, GOLT1B, IGF2BP1, MTMR4, C1orf116, KRT10-AS1, ATP11C, MMP24, CCNJL, CDC73, KLRC1, KLRC2, PEX12, ACOT9, CRP, TTLL9, TTLL6, AURKAIP1, CRIM1, C9orf72, STX3, CD300C, NEFM, CRIP3,
CSH2, LINC01465, SGCD, TXNDC12, COX7A2, AJAP1, NEK2, MTHFSD, FASTKD2, NDUFAF5, DARS2, CAV2, SLC60A1, WBP2NL, YWHAG, LCP2, SLCO2B1, MINDY3, PSMD1, ZKSCAN5, LIG3, RPL10, CCDC170, BRCA1, KRT5,
ST20-MTHFS, SH3D19, RGS5, GJB7, GPR15LG, POMC, ORC6, ASGR2, GOT2, C1orf216, ATP8B4, MTHFR, MTHFS, NIPAL4, KIAA1328, ASB16, AKAP8, PCLO, APBB2, SGPL1, SRRT, MAPK7, SRC, ZNF707, ZNF708,
EPB41L4A, GLIS3, OXCT1, TRAK1, FYRD1, NOMO3, MEP1A, KANK4, ZNF77, C16orf54, AFG3L2, GPER1, ARHGEF9, PIK3AP1, TNFRSF10C, TMEM132E-DT, VPS13C, CDH5, VAT1, CRACR2A, SLC25A13, EIF3L, RAVER2, USP14, TCTN3,
COL21A1, PSMD4, ZNF69, CRAMP1, SKA3, PIK3CG, NOMO1, TBC1D1, CLEC3A, RWDD2B, NSL1, ATPAF2, RPRD2, USH1C, PPP4R3A, ADH1C, FIBIN, SDCBP2, MED13L, GPALPP1, TRIM56, KRTAP4-11, LOC100130357, RRAS2, ZNF621,
FCRL5, FKBP11, CYP1A1, ATP6V1F, C3orf38, POMGNT1, PCGF5, THUMPD3, AFDN, STRAP, TDO2, PRMT3, GID8, ZNF197, C2orf69, UNC119B, PPM1A, LTBP2, MAP7D3, AGO4, SERPINE2, ZNF490, RNF169, SLC27A1, KIAA1210,
NKTR, PM20D2, ADCY3, GLCE, MYOCD, ATP8B2, TMEM170A, GSKIP, NUCKS1, KRTAP4-8, YAF2, CCDC68, C16orf46, THRB, ABCC5, TMEM242, PPP4R3B, ZNF814, PHACTR2, LYRM2, ASXL2, C10orf105, SLC25A36, SLC2A1, CRNKL1,
DEDD, KDM2B, KAAG1, UMOD, C10orf88, APLP2, APRT, S100A7A, CXCR2, TDRKH, SCN3A, CDC42SE2, PRR15, SLTM, DLG2, STEAP2, ZNF439, ZFP1, IDE, MRPS26, KCNG4, SLC25A22, SHROOM1, HAP1, A1CF,
POLE, TMEM230, GTF3C1, DCAF16, ARHGEF26, UTP11, PDP2, HMOX1, LCE1B, S1PR5, MB21D2, LINC02872, PEDS1, EGF, CASP10, SNF8, NECAB3, SOBP, TSR1, HPR, SUDS3, CHRNE, RNASE7, GPR146, TSPAN13,
PLS1, FAM149B1, SCN1B, SLC48A1, MAP3K20, TUFM, UHRF1, EFCAB5, RPS6KA2, LURAP1, ALS2, DCTN5, CLTCL1, CHRNA6, SHROOM2, POLR3F, ZNF135, CD2BP2, SAP18, INA, GDAP2, ZRANB2, RTN4IP1, GJB2, CDA,
KLHL30, RBM4B, GABRP, ZFYVE26, HP, SIGLEC11, DUSP16, MSH3, IGFBP4, UTP3, AMMECR1L, DLX4, PHLDA1, GGCX, ASB4, CFL2, SUCLG2, CADM3, ADGRG2, ORC2, WEE1, TMEM200B, LARP1B, ANGPTL7, SPIN3,
CRELD1, SLC25A27, POGLUT3, SNX17, CLN6, APLNR, FBXL12, MUC22, RPL32, GPI, ADAMTSL5, PAIP2B, MFAP3, UBR3, POGZ, GGA1, HPGDS, USP9Y, SMU1, HACE1, RELB, ZNF33B, FOXE1, KIF3C, SCN11A,
SLC36A4, KIAA1549L, GP2, MAU2, ARFGEF2, PURG, SSTR3, BMP8B, THAP3, C3orf22, DYNC2I1, CDKN2B, NUDT4, GBF1, KCNJ8, SCN2A, UHMK1, PLXDC1, IL5RA, PAFAH1B2, CMPK2, GJA5, MCMDC2, SMAP2, AKTIP,
MROH8, IQSEC1, CREBL2, GOLGA7B, PIK3R5, TLR4, TTYH3, EFHC1, MSL3, CDK3, ZNF627, PABPC1L, COL4A2, PLSCR3, CHM, IL17RB, ERCC8, UPK3BL1, ZNF764, DPPA5, ZNF200, EIF5A2, CSTPP1, NDRG3, MICAL2,
ABI1, RRP36, ANKRD34C, MCFD2, SEPSECS, APEH, SCNN1G, GNPNAT1, SNX19, PLA2G12B, TMTC2, PLAUR, RBL1, GLUL, ATP10B, GLYATL1, SPRY3, CCR5, SON, BMX, SRRM4, ARFIP2, CCDC152, GNA12, GFRA4,
YEATS2, NOMO2, SPAST, PABIR3, FOXF1, IL27, JPT2, YIPF6, LAX1, MELTF, ILDR1, HTR3D, RIMS1, KDM4C, SLMAP, FAM219A, SCUBE1, DYNLL1, LILRA5, DMRTB1, CEP41, SYNGR1, COX18, GREM2, PGM3,
ATP11AUN, WSB2, ZNF493, TMEM128, ZNF154, TEDC2, ADAMTS19, KRT76, ADH6, PLXNA4, P4HA2, PDGFD, CD84, HS3ST3B1, F13A1, ADH1B, ZXDA, FZD7, TAF1, ZNF470, ADH1A, C1orf210, FAN1, GREB1, SLC26A9,
NOL4, TIPARP, RAP2B, CKLF-CMTM1, ZNF710, TNFSF9, YY2, GCM2, CCL3, COL14A1, UBE2O, DOCK3, FEN1, CA14, ADAM19, EIF4A1, USP35, TOMM6, ATXN3, AMOTL2, QSOX2, PPIL3, BIN3, AMOT, CHST4,
GAB2, ACAD10, LAD1, GEMIN2, XPNPEP2, CD93, RIOK2, POLR2J3, HERC6, ANO6, SAMD7, ZNF483, ZNF19, NFATC4, PAPLN, SEC14L5, COLGALT1, CMTM1

Set: hsa-miR-4478
Link: http://www.targetscan.org/cgi-bin/targetscan/vert_70/targetscan.cgi?mirg=hsa-miR-4478
